Increased incisura length
Homo sapiens, Human Phenotype Ontology gene annotations

The length of the incisura from the upper to lower border is greater than that observed in the average population.

Identifier: HP:0031229
Parent terms: is a Abnormal incisura morphology

Genes with this phenotype in their diseases (1):
- HOXA2 (homeobox A2): bilateral microtia-deafness-cleft palate syndrome (OMIM:612290, 3/3)
